GO term: vacuolar transport
Species: Xenopus tropicalis
Database: Gene Ontology annotations
Description: The directed movement of substances into, out of or within a vacuole.
Identifier: GO:0007034
Parent terms: is a intracellular transport
Child terms with annotated genes: protein targeting to vacuole (17); Golgi to vacuole transport (14); lysosomal transport (29); late endosome to vacuole transport (22)
Aspect: biological process
Evidence codes: IBA biological aspect of ancestor; IEA electronic annotation

Genes annotated directly: acts upstream of or within, IEA (13):
chmp1a, chmp1b, chmp2a, chmp2b, chmp3, chmp4b, chmp4c, chmp5, chmp6, chmp7, ndfip1, ndfip2, stam

Genes annotated directly: involved in, IBA (6):
- atp6v0d1 (ATPase, H+ transporting, lysosomal 38kDa, V0 subunit d1)
- atp6v0d2 (ATPase, H+ transporting, lysosomal 38kDa, V0 subunit d2)
- ccz1b (CCZ1 homolog B, vacuolar protein trafficking and biogenesis associated)
- clec16a (C-type lectin domain family 16 member A)
- vipas39 (VPS33B interacting protein, apical-basolateral polarity regulator, spe-39 homolog)
- vps41 (VPS41, HOPS complex subunit)

Further genes annotated to more specific terms (58):
cln3 m6pr ap1m2 rab38 vps28 vps8 plekhf1 tsg101 ptpn23 vcp LOC100485203 ap1g1 vps37a vta1 vti1a ap3m2 sorl1 rab32 snf8 ap3s2 fhip1b ap1g2 stbd1 tmem50a snapin
mvb12a mon2 ap3d1 lamp2 gnptab pik3r4 ap4m1 becn1 igf2r vti1b vps37d vps18 scarb2 mgrn1 vps25 vps52 ap2m1 leprot ap1m1 mon1a vps36 plekhf2 rab7a vps37b trak1
tmem50b gid4 snx16 ap3s1 vamp7 vps53 aktip chrna2
